GO term: bis(5'-adenosyl)-pentaphosphatase activity
Species: Sus scrofa
Database: Gene Ontology annotations
Description: Catalysis of the reaction: P1-P6-bis(5'-adenosyl) pentaphosphate + H2O = AMP + adenosine 5'-tetraphosphate.
Identifier: GO:0034432
Synonyms: AP(5)A hydrolase activity; AP-5-A hydrolase activity; AP5A hydrolase activity; Ap5a pyrophosphohydrolase activity; diadenosine 5',5'''-P1,P6-pentaphosphate hydrolase activity
Parent terms: is a pyrophosphatase activity
Aspect: molecular function
Evidence codes: IEA electronic annotation

Genes annotated directly (1):
- ENPP3 (ectonucleotide pyrophosphatase/phosphodiesterase 3): enables, IEA
